# Post-traumatic epilepsy

Organism: Homo sapiens
Source: Enrichr library Rare Diseases AutoRIF Gene Lists
Set type: genes associated with a disease
Resource: https://amp.pharm.mssm.edu/geneshot/

Genes (159):
DEPDC5, STAM, SLC29A1, TUBB3, TPH2, BDNF, KY, C2, CA3, TLE5, NT5E, VIM, C6, NPRL2, MPO, NSF, CEBPD, MAPK3, SLC12A2, MTOR, CYP2C9, FOS, CACNA1A, FGF2, CLU,
UGT1A6, ENAM, AHR, EGFR, GLA, HP, F8, A2M, ACD, CA2, CD28, MTHFR, GALE, S100A4, PAX6, NFE2L2, NES, BAD, WLS, COMT, CPE, COIL, CFLAR, CTSD, GAP43,
TSPO, TPM3, SCN8A, SCN1A, IL6, GFAP, CYP2C19, SLC1A3, DAO, BID, CD34, CASP8, LCN2, CD44, SV2A, NPRL3, CD7, SPI1, NAV1, CD4, AGA, CNR1, MICA, PDK4, ITCH,
FADD, OTX2, C3, AQP4, STAT3, MAG, ADORA1, SLC1A2, TP73, TERT, CASP3, RAN, IL1B, KLK8, CCK, OSCAR, TUBB2A, APOE, NTRK2, ADK, CRP, SLC1A1, NPY, CAPS, MAL,
MAPT, POLE, OPRK1, HEBP1, GAD2, F3, ERBB2, ADO, PNN, ADRA2A, REN, GPI, PPP2R2A, GRM5, ABCD1, BCL2, IDE, INS, MC4R, FAS, PLAUR, MSN, CA1, PRKN, GAD1,
EDA, BAX, BOLL, ASL, NOS1, CD68, MARS1, DRD2, FES, UGT2B7, CBS, CAST, APOA1, ATM, PTS, F7, ABCA1, MPG, TNF, PALM, SLC1A6, MCC, APP, INA, TLR4,
MPL, POMC, SRC, HMGB1, MVD, PROX1, TUBB4B, NFKB2, KDM4A
